Disease: periventricular nodular heterotopia 7
Species: Xenopus laevis
Database: Alliance of Genome Resources disease annotations
Description: A periventricular nodular heterotopia characterized by abnormal neuronal migration during brain development resulting in delayed psychomotor development and intellectual disability; some patients develop seizures that has material basis in heterozygous mutation in the NEDD4L gene on chromosome 18q21.
Identifier: DOID:0061270
Synonyms: NEDD4L-RELATED CONDITION; periventricular nodular heterotopia with syndactyly, cleft palate and developmental delay; PVNH7
Parent terms: is a periventricular nodular heterotopia; is a autosomal dominant disease; is a syndactyly; is a cleft palate; is a Developmental Disabilities
Evidence codes: IEA electronic annotation

Associated genes (2):
- nedd4l.S (NEDD4 like E3 ubiquitin protein ligase S homeolog): implicated via orthology, IEA based on NEDD4L (Hsa)
- nedd4l.L (NEDD4 like E3 ubiquitin protein ligase L homeolog): implicated via orthology, IEA based on NEDD4L (Hsa)
